Disease: junctional epidermolysis bullosa with pyloric atresia
Species: Rattus norvegicus
Database: Alliance of Genome Resources disease annotations
Description: A junctional epidermolysis bullosa characterized by generalized blistering at birth with congenital atresia of the pylorus and rarely of other portions of the gastrointestinal tract and that has material basis in mutations in the ITGB4 or ITGA6 genes.
Identifier: DOID:0060733
Synonyms: aplasia cutis congenita with gastrointestinal atresia; Carmi syndrome; EB-PA; EB-PA-ACC; epidermolysis bullosa junctionalis with pyloric atresia; epidermolysis bullosa with pyloric atresia
Parent terms: is a autosomal recessive disease; is a ectodermal dysplasia; is a junctional epidermolysis bullosa
Evidence codes: IEA electronic annotation

Associated genes (2):
- Itgb4 (integrin subunit beta 4): implicated via orthology, IEA based on ITGB4 (Hsa), Itgb4 (Mmu)
- Itga6 (integrin subunit alpha 6): implicated via orthology, IEA based on ITGA6 (Hsa)
